Disease: arterial disorder
Species: Homo sapiens
Database: GenCC gene-disease validity submissions
Identifier: MONDO:0000473

Genes (1):
- COL5A1 (collagen type V alpha 1 chain): limited (autosomal dominant, Ambry Genetics)
